SCYL3 (Homo sapiens): relations recorded in MSigDB transcription factor motif sets

SCYL3 has its expression controlled by SMAD4; SP1; YY1.